Organism: Danio rerio
Source: Alliance of Genome Resources disease annotations
Evidence codes: IEA electronic annotation

Associated genes (1):
- rps23 (ribosomal protein S23): implicated via orthology, IEA based on RPS23 (Hsa), RpS23 (Dme)

Disease: brachycephaly, trichomegaly, and developmental delay
A syndrome characterized by brachycephaly, trichomegaly, and developmental delay, without anemia, that has material basis in heterozygous mutation in the RPS23 gene on chromosome 5q14.
Identifier: DOID:0070415
Synonyms: BTDD; Macinnes syndrome; MCINS
Parent terms: is a autosomal dominant disease; is a intellectual disability; is a syndrome; is a craniosynostosis; is a hair disease; is a Facies; is a Developmental Disabilities
